absent retina cone cells
Mus musculus, Mouse Genome Informatics, Mammalian Phenotype annotations of single-gene genotypes

absence of one of the photoreceptor cell types in the retina, in which the photopigment is in invaginations of the cell membrane of the outer segment

Identifier: MP:0008447
Synonyms: absent retinal cone cells
Parent terms: is a decreased retina cone cell number

Genes whose perturbation gives this phenotype (3):
- Bsg (basigin): Bsg<tm1Tmu>/Bsg<tm1Tmu> PMID:10967074
- Mitf (melanogenesis associated transcription factor): Mitf<mi-vit>/Mitf<mi-vit> PMID:8631625
- Prph2 (peripherin 2): Prph2<Rd2>/Prph2<Rd2> PMID:7440795
